Transcription factor: Irf2 (interferon regulatory factor 2)
Species: Mus musculus
Database: TFLink, small-scale evidence

Targets (3):
- Cxcl11 (chemokine (C-X-C motif) ligand 11): inferred by curator [TRRUST]; PMID 17202361, 29087512
- H4c14 (H4 clustered histone 14): inferred by curator [TRRUST]; PMID 29087512, 12738767
- Ifnb1 (interferon beta 1, fibroblast): inferred by curator [TRRUST]; PMID 15494505, 29087512
